GO term: regulation of nucleocytoplasmic transport
Species: Homo sapiens
Database: Gene Ontology annotations
Description: Any process that modulates the frequency, rate or extent of the directed movement of substances between the nucleus and the cytoplasm.
Identifier: GO:0046822
Parent terms: is a regulation of intracellular transport
Regulates: regulates nucleocytoplasmic transport
Child terms with annotated genes: regulation of protein import into nucleus (52); negative regulation of nucleocytoplasmic transport (23); positive regulation of nucleocytoplasmic transport (58); regulation of protein export from nucleus (30); regulation of RNA export from nucleus (16); regulation of ribosomal subunit export from nucleus (2)
Aspect: biological process
Evidence codes: IDA direct assay; IEA electronic annotation; IMP mutant phenotype; NAS non-traceable author statement

Genes annotated directly (5):
- RBM4 (RNA binding motif protein 4): involved in, IDA PMID:12628928; IDA PMID:17284590; IEA
- TMEM53 (transmembrane protein 53): involved in, IMP PMID:33824347; IEA
- MX2 (MX dynamin like GTPase 2): involved in, IMP PMID:15184662
- NUP214 (nucleoporin 214): involved in, IMP PMID:11000203
- AAAS (aladin WD repeat nucleoporin): involved in, NAS PMID:12730363

Further genes annotated to more specific terms (94):
AKT1, IWS1, DHX9, HCLS1, XBP1, TARDBP, ZIC1, ANP32B, XPO4, HSP90AA1, HHEX, RAB23, SETD2, KHDRBS1, UHMK1, EFCAB7, IFI27, NUP153, ZPR1, RAPGEF3, PRKCD, MLLT6, CD36, DMAP1, HYAL2,
IL1B, BMP4, CPSF6, DDX39A, CHP1, RIOK2, NSUN2, MAVS, HDAC3, FLNA, FAM76B, NFKBIA, NCBP2, SIRT7, PIK3R2, NRDE2, CDK1, ECT2, NEDD4, SUMO1, TPR, BARD1, SP100, PRKD1, ZC3H12A,
AKAP8L, FAM170A, MDFIC, YWHAB, SIRT6, CAMK1, GSK3B, IPO5, LINC01134, PARK7, PTPN14, CDH1, CABP1, YWHAE, NEAT1, ALKBH5, SUFU, UFM1, FERMT1, JUP, LEP, APOD, EP300, TRIM28, RBM22,
RBM10, TGFB1, RANGAP1, MDM2, NUP58, BAG3, GAS6, WNK1, CHP2, RAN, PRP4K, FRAT1, EMD, UBR5, SMAD3, PIK3R1, CDKN2A, SFN, JAK2
